MED4
Homo sapiens, Enrichr library BioPlex 2017

Set type: proteins that physically interact with the named protein or belong to its complex
Resource: http://bioplex.hms.harvard.edu/

Genes (14):
CDK19 BIRC5 NR1I3 TXLNB CCNC MED21 LRRCC1 MED18 PSMC5 TCL1B CDK8 MED19 MED1 MED7
